# Choristoma

Organism: Mus musculus
Source: miEAA, miRWalk Diseases mature

microRNAs (2):
mmu-miR-132-5p mmu-miR-132-3p
